Bacterial Phosphatidylcholine-specificphospholipase C (Bact plcN)
Therapeutic Target Database, literature-reported target

Gene: Bact plcN
Synonyms: plcN; Phosphatidylcholine-hydrolyzing phospholipase C; Phosphatidylcholine cholinephosphohydrolase; PLC-N; PC-PLC; Non-hemolytic phospholipase C; Lecithinase
Class: Phosphoric diester hydrolase
Function: Hydrolyzes phosphatidylserine as well as phosphatidylcholine.

Drugs by highest clinical status
Investigative: D609 (inhibitor)
